Organism: Homo sapiens
Source: Harmonizome dataset DisGeNET Gene-Disease Associations
Set type: disease
Association: gene-disease associations curated from genetic association studies
Measurement: genetic association by data aggregation from genome-wide association and other genetic association studies

Genes (144):
- GHSR (growth hormone secretagogue receptor)
- IL6 (interleukin 6)
- SERPINF1 (serpin family F member 1)
- CXCR3 (C-X-C motif chemokine receptor 3)
- IL13 (interleukin 13)
- IL1B (interleukin 1 beta)
- AK1 (adenylate kinase 1)
- MTOR (mechanistic target of rapamycin kinase)
- IL6R (interleukin 6 receptor)
- CRH (corticotropin releasing hormone)
- SOD2 (superoxide dismutase 2)
- TGFB1 (transforming growth factor beta 1)
- PAWR (pro-apoptotic WT1 regulator)
- PLAT (plasminogen activator, tissue type)
- ARC (activity regulated cytoskeleton associated protein)
- SLPI (secretory leukocyte peptidase inhibitor)
- CAMK2A (calcium/calmodulin dependent protein kinase II alpha)
- RGMA (repulsive guidance molecule BMP co-receptor a)
- BCL2 (BCL2 apoptosis regulator)
- HTRA2 (HtrA serine peptidase 2)
- BNIP3L (BCL2 interacting protein 3 like)
- ACE (angiotensin I converting enzyme)
- MMP1 (matrix metallopeptidase 1)
- HDAC4 (histone deacetylase 4)
- IL6ST (interleukin 6 cytokine family signal transducer)
- EDN1 (endothelin 1)
- EGR4 (early growth response 4)
- IL11 (interleukin 11)
- PTPRZ1 (protein tyrosine phosphatase receptor type Z1)
- NAE1 (NEDD8 activating enzyme E1 subunit 1)
- UPP1 (uridine phosphorylase 1)
- TNF (tumor necrosis factor)
- C3 (complement C3)
- ELANE (elastase, neutrophil expressed)
- MAPK3 (mitogen-activated protein kinase 3)
- SLC12A2 (solute carrier family 12 member 2)
- DNMT3A (DNA methyltransferase 3 alpha)
- SMO (smoothened, frizzled class receptor)
- MT3 (metallothionein 3)
- BCAN (brevican)
- ICAM1 (intercellular adhesion molecule 1)
- HSPD1 (heat shock protein family D (Hsp60) member 1)
- CCL7 (C-C motif chemokine ligand 7)
- SERPINE1 (serpin family E member 1)
- NGF (nerve growth factor)
- STK39 (serine/threonine kinase 39)
- CYP2E1 (cytochrome P450 family 2 subfamily E member 1)
- OGG1 (8-oxoguanine DNA glycosylase)
- HP (haptoglobin)
- GABRA6 (gamma-aminobutyric acid type A receptor subunit alpha6)
- BDNF (brain derived neurotrophic factor)
- BNIP3 (BCL2 interacting protein 3)
- HVCN1 (hydrogen voltage gated channel 1)
- HSPA4 (heat shock protein family A (Hsp70) member 4)
- AQP4 (aquaporin 4)
- EGR1 (early growth response 1)
- NGFR (nerve growth factor receptor)
- EGR2 (early growth response 2)
- AIFM1 (apoptosis inducing factor mitochondria associated 1)
- CCL2 (C-C motif chemokine ligand 2)
- MMP9 (matrix metallopeptidase 9)
- EPCAM (epithelial cell adhesion molecule)
- GSK3B (glycogen synthase kinase 3 beta)
- ATF3 (activating transcription factor 3)
- CXCR2 (C-X-C motif chemokine receptor 2)
- CXCL2 (C-X-C motif chemokine ligand 2)
- IGF1 (insulin like growth factor 1)
- SIRT1 (sirtuin 1)
- CSF3 (colony stimulating factor 3)
- NFE2L2 (NFE2 like bZIP transcription factor 2)
- MAG (myelin associated glycoprotein)
- TNFAIP6 (TNF alpha induced protein 6)
- CRTC1 (CREB regulated transcription coactivator 1)
- SLC2A1 (solute carrier family 2 member 1)
- WNK3 (WNK lysine deficient protein kinase 3)
- PDGFRB (platelet derived growth factor receptor beta)
- ADORA1 (adenosine A1 receptor)
- IRF4 (interferon regulatory factor 4)
- RPL28 (ribosomal protein L28)
- CSF2 (colony stimulating factor 2)
- AP2B1 (adaptor related protein complex 2 subunit beta 1)
- ERCC6 (ERCC excision repair 6, chromatin remodeling factor)
- PDGFRA (platelet derived growth factor receptor alpha)
- AGT (angiotensinogen)
- ABCD1 (ATP binding cassette subfamily D member 1)
- MAPK1 (mitogen-activated protein kinase 1)
- FOS (Fos proto-oncogene, AP-1 transcription factor subunit)
- GHRL (ghrelin and obestatin prepropeptide)
- FADD (Fas associated via death domain)
- SNAP91 (synaptosome associated protein 91)
- APP (amyloid beta precursor protein)
- NOD2 (nucleotide binding oligomerization domain containing 2)
- ABCC8 (ATP binding cassette subfamily C member 8)
- EPN1 (epsin 1)
- CD86 (CD86 molecule)
- BAX (BCL2 associated X, apoptosis regulator)
- TH (tyrosine hydroxylase)
- LAMC2 (laminin subunit gamma 2)
- PLD1 (phospholipase D1)
- HAMP (hepcidin antimicrobial peptide)
- SLC9A1 (solute carrier family 9 member A1)
- HDAC9 (histone deacetylase 9)
- AGER (advanced glycosylation end-product specific receptor)
- HIF1A (hypoxia inducible factor 1 subunit alpha)
- HDAC5 (histone deacetylase 5)
- CASP6 (caspase 6)
- XDH (xanthine dehydrogenase)
- PLAU (plasminogen activator, urokinase)
- HAS2 (hyaluronan synthase 2)
- GAPDH (glyceraldehyde-3-phosphate dehydrogenase)
- JUNB (JunB proto-oncogene, AP-1 transcription factor subunit)
- SPHK2 (sphingosine kinase 2)
- TNFRSF1A (TNF receptor superfamily member 1A)
- ALOX5 (arachidonate 5-lipoxygenase)
- MAPT (microtubule associated protein tau)
- HMOX1 (heme oxygenase 1)
- APAF1 (apoptotic peptidase activating factor 1)
- STAT3 (signal transducer and activator of transcription 3)
- NQO1 (NAD(P)H quinone dehydrogenase 1)
- PARP1 (poly(ADP-ribose) polymerase 1)
- CLDN5 (claudin 5)
- NFKBIA (NFKB inhibitor alpha)
- SERPINH1 (serpin family H member 1)
- RUNX1 (RUNX family transcription factor 1)
- GRPEL1 (GrpE like 1, mitochondrial)
- IL5 (interleukin 5)
- FGF21 (fibroblast growth factor 21)
- APOE (apolipoprotein E)
- SMOX (spermine oxidase)
- CASP9 (caspase 9)
- NOS2 (nitric oxide synthase 2)
- S100A5 (S100 calcium binding protein A5)
- ACE2 (angiotensin converting enzyme 2)
- NAMPT (nicotinamide phosphoribosyltransferase)
- GRIN1 (glutamate ionotropic receptor NMDA type subunit 1)
- BECN1 (beclin 1)
- HMGB1 (high mobility group box 1)
- IL22 (interleukin 22)
- CASP3 (caspase 3)
- EIF2S1 (eukaryotic translation initiation factor 2 subunit alpha)
- BAD (BCL2 associated agonist of cell death)
- IL4 (interleukin 4)
- SOD1 (superoxide dismutase 1)
- DYNLL1 (dynein light chain LC8-type 1)

Gene list: Infarction, Middle Cerebral Artery
Link: https://www.disgenet.org/browser/0/1/0/C0740392
